Organism: Homo sapiens
Source: Enrichr library BioPlanet 2019
Set type: genes taking part in a curated pathway
Resource: https://tripod.nih.gov/bioplanet/

Genes (12):
CPLX1 RAB3A RIMS1 SLC18A2 SNAP25 STX1A STXBP1 SYN1 SYN2 SYN3 SYT1 VAMP2

Gene list: Dopamine neurotransmitter release cycle
